# ESS-1

Organism: Homo sapiens
Source: Enrichr library DepMap WG CRISPR Screens Broad CellLines 2019
Set type: genes whose CRISPR knockout reduces the fitness of a cancer cell line
Resource: https://depmap.org/

Genes (404):
AAAS, ABCG1, ABHD17A, ACACA, ACD, ACSL3, ACTG1, ACTR5, ADAR, AFDN, AHCYL1, ALAD, ALG12, ALG6, ALG8, ANAPC7, ANKRD11, ANKRD17, ANKRD52, APC, ARF1, ARHGAP11A, ARHGAP11B, ARHGEF7, ARID3A,
ARMC5, ARMC6, ARPC2, ASS1, ATG9A, ATP5MG, ATP5PB, ATP5PD, ATXN7L3, BAG6, BBLN, BCAN, BIRC2, BIRC6, BORCS8, BRD2, BRIP1, BRMS1, BRPF1, BTAF1, BTF3, C17orf58, C19orf25, C1orf74, C3orf38,
C8orf33, CABP4, CARS2, CCDC74B, CCDC78, CCNC, CDH2, CDK13, CENPP, CEP55, CHTF18, CHTOP, CIP2A, CIT, CKS1B, CLK2, CLUH, COA5, COA6, COP1, COPS9, COQ5, COQ7, COX10, COX11,
COX18, COX19, COX6A1, CS, CSDE1, CSH2, CTC1, CTNND1, CTU1, CWC25, CYB5R4, DARS2, DAXX, DDA1, DDI2, DDRGK1, DDX19B, DDX39B, DERL2, DND1, DOLPP1, DPH1, DPH2, DPH5, DPH7,
DPM1, DPM3, DPPA5, DSCC1, E2F3, EAF1, EFR3A, EGLN1, EHMT1, ELMO2, ELOVL1, EPC2, ETV7, EXT1, FAM120A2P, FANCM, FBXO42, FBXW11, FCGR1BP, FGFR1, FNDC10, FOSL1, FOXL2, FOXRED1, FPGS,
FUBP1, GABPB1, GATA3, GATAD2A, GATC, GEMIN2, GGNBP2, GNL1, GOLGA6L10, GOLGA8N, GON4L, GPAT2, GPATCH1, GPHRA, GPI, GPR137, GPR179, GTF2H2, GTF3C3, GTPBP10, H2AC14, H2AC18, H2BC15, H2BC21, H2BC3,
H3-3B, H3C2, HAPLN2, HAX1, HEATR3, HERC2, HES7, HIGD2A, HLA-A, HMBS, HNRNPA0, HS6ST1, HSPA1B, ILK, INO80B, ISG15, ITGAV, ITGB5, KCNJ4, KHDC1, KHDC4, KHDRBS1, KIF20A, KIF20B, KLF7,
KMT5A, KRT17, KRT31, KRTAP10-9, KRTAP4-7, LAMTOR1, LCMT1, LCN1, LCN8, LIG3, LIMS1, LIN54, LRRC37A2, LSM10, LSM14A, LST1, LTB4R2, LUC7L2, MACIR, MAP3K7, MAPRE1, MARK2, MCAT, MCRS1, MED23,
MED24, MED25, MED27, MEX3A, MGAT1, MINDY1, MMAB, MOK, MRM2, MRPL22, MRPL23, MRPL24, MRPL44, MRPL46, MRPL48, MRPL51, MRPS28, MRPS30, MSL1, MSRB1, MTERF4, MTG1, MTRF1L, MYB, NBPF15,
NCOA4, NDUFAF6, NDUFAF7, NDUFB3, NDUFS8, NEK2, NEMF, NIPBL, NKX2-5, NME2, NPIPA5, NPIPB6, NPM3, NSUN4, NT5C, OBP2A, ODR4, OPA1, OR2A4, OST4, OXA1L, OXSM, PA2G4, PABIR1, PAGR1,
PAK2, PAXIP1, PBX2, PDCD6IP, PDE12, PEX1, PF4, PFDN4, PHF10, PI4KB, PIK3CA, PIK3R2, PIP5K1A, PLEKHN1, PLGLB2, PMM2, PNISR, PNKD, POLE3, POLG, PPIAL4A, PPIAL4D, PPP1CC, PRAMEF5, PRKAR1A,
PRPF39, PRRC2C, PSAT1, PSME3, PTAR1, PTP4A2, PTPRU, PTTG1, PUM1, PXN, RAB18, RAB4A, RAC3, RAD1, RANBP1, RBM18, RBM34, RBM4, RELA, RFFL, RHOA, RHPN1, RIF1, RITA1, RMI2,
RNASEH2A, RNASEH2B, RNF31, RPL26L1, RPP25L, RPUSD4, SAMD4B, SCNM1, SCO1, SEMA3F, SEPTIN2, SET, SLBP, SLC16A5, SLC25A19, SLC35B2, SLC35E2A, SLC38A12, SLC4A7, SMARCA5, SMUG1, SNRPB2, SP1, SPDYE1, SPRING1,
SPTSSA, SRD5A3, SSB, STN1, STRA13, STXBP1, SYT15, SYVN1, TAF12, TAF13, TAF1A, TAF4, TAF6L, TBP, TEAD3, TEFM, TEPSIN, TFAP4, TFB1M, TIAL1, TIPRL, TLK2, TMED9, TMEM127, TMEM242,
TMEM97, TRAF2, TRAF6, TRIM37, TRIR, TRIT1, TRMT10C, TRMT6, TRMT61A, TRNAU1AP, TRNP1, TRUB2, TSC22D2, TSLIG1, TTF1, TUSC2, TVP23C, TWF1, TXNDC17, UBE2C, UBE2G2, UBE2O, UBE2Q1, UBE2S, UBE2Z,
UBIAD1, UCHL5, UFSP2, UQCC2, USE1, USP18, UTP6, VCPIP1, VPS16, VPS54, VPS72, WARS2, WBP1L, WDR48, WDR83, XRCC1, XTBD1, YTHDF2, ZACN, ZBTB7A, ZC3H10, ZFR, ZNF133, ZNF367, ZNF506,
ZNF622, ZNF638, ZNHIT1, ZZZ3
